# EFF-1 complex

Organism: Homo sapiens
Source: Enrichr library Jensen COMPARTMENTS
Set type: proteins located in a subcellular compartment
Resource: http://compartments.jensenlab.org/

Genes (21):
- AFF1 (ALF transcription elongation factor 1)
- AGFG1 (ArfGAP with FG repeats 1)
- BANF1 (barrier to autointegration nuclear assembly factor 1)
- CREB1 (cAMP responsive element binding protein 1)
- DLK1 (delta like non-canonical Notch ligand 1)
- DNM1 (dynamin 1)
- EMD (emerin)
- FXYD1 (FXYD domain containing ion transport regulator 1)
- GYPC (glycophorin C (Gerbich blood group))
- HERC5 (HECT and RLD domain containing E3 ubiquitin protein ligase 5)
- HOXD4 (homeobox D4)
- LEMD3 (LEM domain containing 3)
- NDST1 (N-deacetylase and N-sulfotransferase 1)
- NOTCH1 (notch receptor 1)
- PLG (plasminogen)
- RAB5A (RAB5A, member RAS oncogene family)
- RNASE13 (ribonuclease A family member 13 (inactive))
- SSTR1 (somatostatin receptor 1)
- TTR (transthyretin)
- VIP (vasoactive intestinal peptide)
- WRNIP1 (WRN helicase interacting protein 1)
